Organism: Homo sapiens
Source: Harmonizome dataset GO Biological Process Annotations 2023
Set type: biological process
Association: gene-biological process associations from curated gene annotations
Measurement: association by literature curation

Genes (25):
AGER, BMP2, BMP4, GADD45A, GADD45B, GADD45G, GDF6, HAND2, IL1B, LEP, MAP3K4, MFHAS1, MINK1, NCF1, PJA2, PRMT1, RELL1, RELL2, SASH1, SORD, SPHK1, SPI1, STK39, VEGFA, ZC3H12A

Set: positive regulation of p38MAPK cascade
Any process that activates or increases the frequency, rate or extent of p38MAPK cascade. (Gene Ontology, GO_1900745)
Link: http://amigo.geneontology.org/amigo/term/GO_1900745
